Set: nadh metabolic process
Species: Homo sapiens
Database: Harmonizome dataset GO Biological Process Annotations
Description: The chemical reactions and pathways involving reduced nicotinamide adenine dinucleotide (NADH), a coenzyme present in most living cells and derived from the B vitamin nicotinic acid. (Gene Ontology, GO_0006734)
Link: http://amigo.geneontology.org/amigo/term/GO:0006734
Set type: biological process
Association: gene-biological process associations from curated gene annotations
Measurement: association by literature curation

Genes (9):
- PCK2 (phosphoenolpyruvate carboxykinase 2, mitochondrial)
- ALDOB (aldolase, fructose-bisphosphate B)
- MDH2 (malate dehydrogenase 2)
- GPD1L (glycerol-3-phosphate dehydrogenase 1 like)
- OGDH (oxoglutarate dehydrogenase)
- NAXE (NAD(P)HX epimerase)
- MDH1 (malate dehydrogenase 1)
- GPD1 (glycerol-3-phosphate dehydrogenase 1)
- IDH3B (isocitrate dehydrogenase (NAD(+)) 3 non-catalytic subunit beta)
